Disease: osteosarcoma
Species: Xenopus laevis
Database: Alliance of Genome Resources disease annotations
Description: A bone sarcoma that is located in bone that has material basis in cells of mesenchymal origin. It usually involves bones and less frequently extraosseous sites. It often involves the long bones (particularly distal femur, proximal tibia, and proximal humerus).
Identifier: DOID:3347
Synonyms: OSRC; OSTEOBLASTIC OSTEOSARCOMA; osteogenic sarcoma; osteogenic sarcomas; osteoid sarcoma; osteosarcomas
Parent terms: is a bone sarcoma; is a Bone Tissue Neoplasms
Child terms with annotated genes: localized osteosarcoma (2); bone osteosarcoma (1)
Evidence codes: IEA electronic annotation

Associated genes (29):
- cxcr4.S (C-X-C motif chemokine receptor 4 S homeolog): implicated via orthology, IEA based on CXCR4 (Hsa)
- efemp2.L (EGF containing fibulin extracellular matrix protein 2 L homeolog): implicated via orthology, IEA based on EFEMP2 (Hsa)
- tp53.L (tumor protein p53 L homeolog): implicated via orthology, IEA based on TP53 (Hsa)
- ezh2.L (enhancer of zeste 2 polycomb repressive complex 2 subunit L homeolog): implicated via orthology, IEA based on EZH2 (Hsa)
- hsd17b10.L (hydroxysteroid (17-beta) dehydrogenase 10 L homeolog): marker via orthology, IEA based on HSD17B10 (Hsa)
- cxcr4.L (C-X-C motif chemokine receptor 4 L homeolog): implicated via orthology, IEA based on CXCR4 (Hsa)
- cdc5l.S (cell division cycle 5 like S homeolog): implicated via orthology, IEA based on CDC5L (Hsa)
- egr1.L (early growth response 1 L homeolog): marker via orthology, IEA based on EGR1 (Hsa)
- msh6.L (mutS homolog 6 L homeolog): marker via orthology, IEA based on MSH6 (Hsa)
- chek2.L (checkpoint kinase 2 L homeolog): implicated via orthology, IEA based on CHEK2 (Hsa)
- rb1.S (retinoblastoma 1 S homeolog): implicated via orthology, IEA based on RB1 (Hsa)
- hsd17b10.S (hydroxysteroid (17-beta) dehydrogenase 10 S homeolog): marker via orthology, IEA based on HSD17B10 (Hsa)
- ptprb.L (protein tyrosine phosphatase, receptor type B L homeolog): marker via orthology, IEA based on PTPRB (Hsa)
- cdc5l.L (cell division cycle 5 like L homeolog): implicated via orthology, IEA based on CDC5L (Hsa)
- ptprb.S (protein tyrosine phosphatase, receptor type B S homeolog): marker via orthology, IEA based on PTPRB (Hsa)
- ezh2.S (enhancer of zeste 2 polycomb repressive complex 2 subunit S homeolog): implicated via orthology, IEA based on EZH2 (Hsa)
- cbl.L (Cbl proto-oncogene, E3 ubiquitin protein ligase L homeolog): marker via orthology, IEA based on CBL (Hsa)
- serpinf1.L (serpin peptidase inhibitor, clade F (alpha-2 antiplasmin, pigment epithelium derived factor), member 1 L homeolog): implicated via orthology, IEA based on SERPINF1 (Hsa)
- e2f1.S (E2F transcription factor 1 S homeolog): marker via orthology, IEA based on E2F1 (Hsa) | implicated via orthology, IEA based on E2F1 (Hsa)
- ddr1.S (discoidin domain receptor tyrosine kinase 1 S homeolog): marker via orthology, IEA based on DDR1 (Hsa) | implicated via orthology, IEA based on DDR1 (Hsa)
- mthfr.L (methylenetetrahydrofolate reductase (NAD(P)H) L homeolog): implicated via orthology, IEA based on MTHFR (Hsa)
- ddr1.L (discoidin domain receptor tyrosine kinase 1 L homeolog): implicated via orthology, IEA based on DDR1 (Hsa) | marker via orthology, IEA based on DDR1 (Hsa)
- cbl.S (Cbl proto-oncogene, E3 ubiquitin protein ligase S homeolog): marker via orthology, IEA based on CBL (Hsa)
- egr1.S (early growth response 1 S homeolog): marker via orthology, IEA based on EGR1 (Hsa)
- mthfr.S (methylenetetrahydrofolate reductase (NAD(P)H) S homeolog): implicated via orthology, IEA based on MTHFR (Hsa)
- e2f1.L (E2F transcription factor 1 L homeolog): marker via orthology, IEA based on E2F1 (Hsa) | implicated via orthology, IEA based on E2F1 (Hsa)
- ercc1.L (excision repair cross-complementation group 1 L homeolog): implicated via orthology, IEA based on ERCC1 (Hsa)
- tp53.S (tumor protein p53 S homeolog): implicated via orthology, IEA based on TP53 (Hsa)
- msh2.L (mutS homolog 2 L homeolog): marker via orthology, IEA based on MSH2 (Hsa)

Further genes annotated to more specific terms (2):
ccng1.L, ccng1.S
